Organism: Homo sapiens
Source: CellMarker 2.0
Tissue: Bone marrow
Condition: Acute Monocytic Leukemia

Marker genes (1):
- CD34 (CD34 molecule): experiment (PMID 31784425)

Cell type: Stem cell, Bone marrow, Acute Monocytic Leukemia
Cell Ontology: CL:0000034
Papers: Single-Cell Gene Expression Analyses Reveal Distinct Self-Renewing and Proliferating Subsets in the Leukemia Stem Cell Compartment in Acute Myeloid Leukemia. Cancer research 2019 (PMID 31784425)
